Organism: Homo sapiens
Source: Enrichr library DisGeNET
Set type: genes associated with a disease
Resource: https://www.disgenet.org

Genes (15):
- ARHGEF7 (Rho guanine nucleotide exchange factor 7)
- ASCC1 (activating signal cointegrator 1 complex subunit 1)
- ATN1 (atrophin 1)
- CD177 (CD177 molecule)
- CD34 (CD34 molecule)
- CD40 (CD40 molecule)
- EGLN1 (egl-9 family hypoxia inducible factor 1)
- EPAS1 (endothelial PAS domain protein 1)
- EPO (erythropoietin)
- HPRT1 (hypoxanthine phosphoribosyltransferase 1)
- JAK2 (Janus kinase 2)
- NFE2 (nuclear factor, erythroid 2)
- NFKB1 (nuclear factor kappa B subunit 1)
- RUNX1 (RUNX family transcription factor 1)
- VHL (von Hippel-Lindau tumor suppressor)

Set: Secondary polycythemia
